Organism: Homo sapiens
Source: Rat Genome Database disease ontology annotations
Evidence codes: EXP inferred from experiment; IAGP association of genotype and phenotype

Genes annotated directly (2):
- AMTN (amelotin): IAGP from ClinVar PMID:25741868
- SACK1H (scaffolding CK1 anchoring protein H): EXP from CTD; IAGP from ClinVar; IAGP from OMIM; 4 more

Disease: amelogenesis imperfecta type 3A
An amelogenesis imperfecta type 3 that has material basis in heterozygous mutation in the FAM83H gene on chromosome 8q24.
Identifier: DOID:0110055
Synonyms: ADHCAI; AI3A; amelogenesis imperfecta, hypocalcification type, autosomal dominant; amelogenesis imperfecta hypomineralization type; amelogenesis imperfecta type IIIA; FAM83H-related condition
Parent terms: is a autosomal dominant disease; is a amelogenesis imperfecta type 3
